SYT15B (Homo sapiens): relations recorded in curated interaction databases

SYT15B interacts with ATP6V0E1 (BioGRID) [PMID 32296183]; CLEC2D (BioGRID) [PMID 32296183]; ELAVL1 (BioGRID) [PMID 19322201]; FAM209A (BioGRID) [PMID 32296183]; GPR152 (BioGRID) [PMID 32296183]; GPX8 (BioGRID) [PMID 32296183]; NEK4 (BioGRID) [PMID 25798074]; SENP2 (BioGRID) [PMID 29969578]; UCHL1 (BioGRID) [PMID 32120844].